egfrinduced
Homo sapiens, Harmonizome dataset GeneRIF Biological Term Annotations

Set type: biological term
Association: gene-biological term associations from literature-supported statements describing functions of genes
Measurement: association by literature curation

Genes (9):
- BSG (basigin (Ok blood group))
- EGFR (epidermal growth factor receptor)
- GRB2 (growth factor receptor bound protein 2)
- HGF (hepatocyte growth factor)
- HIF1A (hypoxia inducible factor 1 subunit alpha)
- MET (MET proto-oncogene, receptor tyrosine kinase)
- PLCG1 (phospholipase C gamma 1)
- PTEN (phosphatase and tensin homolog)
- SHOC2 (SHOC2 leucine rich repeat scaffold protein)
